# Fanconi anemia complementation group T

Organism: Rattus norvegicus
Source: Alliance of Genome Resources disease annotations
Evidence codes: IEA electronic annotation

A Fanconi anemia that has material basis in compound heterozygous mutation in the UBE2T gene on chromosome 1q32.

Associated genes (1):
- Ube2t (ubiquitin-conjugating enzyme E2T): implicated via orthology, IEA based on UBE2T (Hsa)

Identifier: DOID:0111081
Synonyms: Fanconi anemia of complementation group T; FANCT
Parent terms: is a autosomal recessive disease; is a Fanconi anemia
